# rRNA pseudouridine synthesis

Organism: Drosophila melanogaster
Source: Gene Ontology annotations
Aspect: biological process
Evidence codes: IBA biological aspect of ancestor; ISS sequence or structural similarity

The intramolecular conversion of uridine to pseudouridine in an rRNA molecule.

Genes annotated directly (4):
- Nop60B (Nucleolar protein at 60B): involved in, IBA
- NHP2 (NHP2): involved in, ISS; IBA
- Nop10 (Nop10 ribonucleoprotein): involved in, IBA
- Gar1 (Gar1 ribonucleoprotein): involved in, ISS

Further genes annotated to more specific terms (4):
- CG4338 (uncharacterized protein)
- RluA-1 (RluA pseudouridine synthase 1)
- RluA-2 (RluA pseudouridine synthase 2)
- snoRNA:Psi28S-1153 (ncRNA)

Identifier: GO:0031118
Parent terms: is a rRNA modification; is a pseudouridine synthesis
Child terms with annotated genes: snoRNA guided rRNA pseudouridine synthesis (5); enzyme-directed rRNA pseudouridine synthesis (3)
